Organism: Nakaseomyces glabratus CBS 138
Source: Gene Ontology annotations
Aspect: molecular function
Further genes annotated only to more specific terms: 335
Evidence codes: IEA electronic annotation

Genes annotated directly: enables, IEA (45):
CAGL0B03289g, CAGL0K06237g, CAGL0M01276g, CAGL0L03454g, CAGL0J05038g, CAGL0F05753g, CAGL0C05555g, CAGL0D02398g, CAGL0F03223g, CAGL0C03113g, CAGL0M10890g, CNA1, CAGL0L08250g, CAGL0K04939g, CAGL0C01507g, CAGL0C00319g, CAGL0G08228g, CAGL0H05995g, CAGL0K00231g, PPH21, CAGL0L04598g, CAGL0M11220g, CAGL0L01243g, GLC7, CAGL0K07744g,
CAGL0J01023g, CAGL0E06446g, CAGL0L02607g, CAGL0H08503g, CAGL0I07623g, CAGL0K10208g, CAGL0K01331g, NUC1, CAGL0J01980g, CAGL0J07128g, FCY1, CAGL0H04851g, CAGL0H09746g, CAGL0M05687g, CAGL0G05852g, CAGL0L06974g, CAGL0D05060g, CAGL0C02035g, CAGL0B02761g, CDC48

GO term: hydrolase activity
Catalysis of the hydrolysis of various bonds, e.g. C-O, C-N, C-C, phosphoric anhydride bonds, etc.
Identifier: GO:0016787
Parent terms: is a catalytic activity
Child terms with annotated genes: peptidase activity (73); hydrolase activity, acting on ester bonds (97); hydrolase activity, acting on glycosyl bonds (27); hydrolase activity, acting on carbon-nitrogen (but not peptide) bonds (17); hydrolase activity, acting on acid anhydrides (141); serine hydrolase activity (14)
